# Ubr1

Organism: Mus musculus
Source: miEAA, miRTarBase mature

microRNAs (3):
- mmu-miR-433-3p
- mmu-miR-1199-5p
- mmu-miR-1958
